Motile Cilium (GO:0031514)
Homo sapiens, Enrichr library GO Cellular Component 2026

Set type: genes annotated to a Gene Ontology cellular component
Resource: http://www.geneontology.org/

Genes (94):
- PAFAH1B1 (platelet activating factor acetylhydrolase 1b regulatory subunit 1)
- RSPH9 (radial spoke head component 9)
- CFAP45 (cilia and flagella associated protein 45)
- IFT81 (intraflagellar transport 81)
- DNAH5 (dynein axonemal heavy chain 5)
- CAMSAP3 (calmodulin regulated spectrin associated protein family member 3)
- DNAH9 (dynein axonemal heavy chain 9)
- CEP20 (centrosomal protein 20)
- DAAM1 (dishevelled associated activator of morphogenesis 1)
- RSPH4A (radial spoke head component 4A)
- DNALI1 (dynein axonemal light intermediate chain 1)
- DRC4 (dynein regulatory complex subunit 4)
- CFAP300 (cilia and flagella associated protein 300)
- INTU (inturned planar cell polarity protein)
- PKD2 (polycystin 2, transient receptor potential cation channel)
- CFAP70 (cilia and flagella associated protein 70)
- OXCT2 (3-oxoacid CoA-transferase 2)
- WDR19 (WD repeat domain 19)
- ROPN1L (rhophilin associated tail protein 1 like)
- CFAP91 (cilia and flagella associated protein 91)
- RSPH6A (radial spoke head 6 homolog A)
- DRC7 (dynein regulatory complex subunit 7)
- BBS2 (Bardet-Biedl syndrome 2)
- IFT74 (intraflagellar transport 74)
- ARL13B (ARF like GTPase 13B)
- CFAP206 (cilia and flagella associated protein 206)
- MNS1 (meiosis specific nuclear structural 1)
- DNAAF5 (dynein axonemal assembly factor 5)
- CCDC40 (coiled-coil domain 40 molecular ruler complex subunit)
- CFAP221 (cilia and flagella associated protein 221)
- RSPH1 (radial spoke head component 1)
- TSGA10 (testis specific 10)
- ROPN1B (rhophilin associated tail protein 1B)
- RSPH10B (radial spoke head 10 homolog B)
- PKD1 (polycystin 1, transient receptor potential channel interacting)
- CFAP20 (cilia and flagella associated protein 20)
- DNAH17 (dynein axonemal heavy chain 17)
- CYB5D1 (cytochrome b5 domain containing 1)
- HAVCR1 (hepatitis A virus cellular receptor 1)
- ENKUR (enkurin, TRPC channel interacting protein)
- DYNLL2 (dynein light chain LC8-type 2)
- ODAD4 (outer dynein arm docking complex subunit 4)
- SAXO1 (stabilizer of axonemal microtubules 1)
- RSPH10B2 (radial spoke head 10 homolog B2)
- IFT46 (intraflagellar transport 46)
- AK8 (adenylate kinase 8)
- NPHP1 (nephrocystin 1)
- WDR54 (WD repeat domain 54)
- DNAI4 (dynein axonemal intermediate chain 4)
- CFAP61 (cilia and flagella associated protein 61)
- IFT52 (intraflagellar transport 52)
- DNAJB13 (DnaJ heat shock protein family (Hsp40) member B13)
- ARL13A (ARF like GTPase 13A)
- BBS4 (Bardet-Biedl syndrome 4)
- CFAP100 (cilia and flagella associated protein 100)
- CABS1 (calcium binding protein, spermatid associated 1)
- DNAH3 (dynein axonemal heavy chain 3)
- TSSK1B (testis specific serine kinase 1B)
- IFT27 (intraflagellar transport 27)
- DYNC2LI1 (dynein cytoplasmic 2 light intermediate chain 1)
- ROPN1 (rhophilin associated tail protein 1)
- RSPH3 (radial spoke head 3)
- CFAP251 (cilia and flagella associated protein 251)
- MKKS (MKKS centrosomal shuttling protein)
- DNAH2 (dynein axonemal heavy chain 2)
- DNAH11 (dynein axonemal heavy chain 11)
- RSPH14 (radial spoke head 14 homolog)
- SCNN1A (sodium channel epithelial 1 subunit alpha)
- DNAH7 (dynein axonemal heavy chain 7)
- IQUB (IQ motif and ubiquitin domain containing)
- OFD1 (OFD1 centriole and centriolar satellite protein)
- KATNIP (katanin interacting protein)
- TAS2R43 (taste 2 receptor member 43)
- DNAH10 (dynein axonemal heavy chain 10)
- AKAP4 (A-kinase anchoring protein 4)
- DNAH6 (dynein axonemal heavy chain 6)
- DYDC1 (DPY30 domain containing 1)
- DNAH14 (dynein axonemal heavy chain 14)
- ADCY10 (adenylate cyclase 10)
- SPEF1 (sperm flagellar and cilia associated 1)
- CFAP52 (cilia and flagella associated protein 52)
- CFAP161 (cilia and flagella associated protein 161)
- BRWD1 (bromodomain and WD repeat domain containing 1)
- IFT88 (intraflagellar transport 88)
- ANXA1 (annexin A1)
- SORD (sorbitol dehydrogenase)
- DYNC2H1 (dynein cytoplasmic 2 heavy chain 1)
- CFAP73 (cilia and flagella associated protein 73)
- SPA17 (sperm autoantigenic protein 17)
- NME5 (NME/NM23 family member 5)
- CABYR (calcium binding tyrosine phosphorylation regulated)
- DRC9 (dynein regulatory complex subunit 9)
- CCDC39 (coiled-coil domain 39 molecular ruler complex subunit)
- CATSPERG (catsper channel auxiliary subunit gamma)
